Organism: Caenorhabditis elegans
Source: TransmiR v3, ChIP-seq

Level 1: binding at a predicted promoter (47):
cel-let-7, cel-mir-1020, cel-mir-1824, cel-mir-1828, cel-mir-1829a, cel-mir-1830, cel-mir-1832a, cel-mir-2207, cel-mir-2215, cel-mir-229, cel-mir-239a, cel-mir-243, cel-mir-249, cel-mir-252, cel-mir-2953, cel-mir-35, cel-mir-354, cel-mir-356a, cel-mir-36, cel-mir-37, cel-mir-38, cel-mir-39, cel-mir-392, cel-mir-40, cel-mir-41,
cel-mir-4813, cel-mir-4920, cel-mir-4933, cel-mir-4936, cel-mir-4938, cel-mir-5549, cel-mir-5552, cel-mir-5595, cel-mir-59, cel-mir-60, cel-mir-64, cel-mir-65, cel-mir-66, cel-mir-800, cel-mir-8186-1, cel-mir-8186-2, cel-mir-8197, cel-mir-8205, cel-mir-8211, cel-mir-8212, cel-mir-86, cel-mir-87

Transcription factor: mrg-1 (Mortality factor related protein 1)
